# acetylcholine receptor signaling pathway

Organism: Danio rerio
Source: Gene Ontology annotations
Aspect: biological process
Evidence codes: IBA biological aspect of ancestor; IEA electronic annotation

The series of molecular signals generated as a consequence of an acetylcholine receptor binding to one of its physiological ligands.

Genes annotated directly (2):
- chrm3a (cholinergic receptor, muscarinic 3a): involved in, IEA
- chrm3b (cholinergic receptor, muscarinic 3b): involved in, IEA

Genes annotated directly: involved in, IBA (8):
chrna1, chrna2b, chrna4a, chrnb2, chrnb4, chrnb5a, chrne, chrng

Further genes annotated to more specific terms (7):
- chrm1a (cholinergic receptor, muscarinic 1a)
- chrm2b (cholinergic receptor, muscarinic 2b)
- chrm4a (cholinergic receptor, muscarinic 4a)
- chrm4b (cholinergic receptor, muscarinic 4b)
- chrm5a (cholinergic receptor, muscarinic 5a)
- chrm5b (cholinergic receptor, muscarinic 5b)
- rgs8 (regulator of G protein signaling 8)

Identifier: GO:0095500
Synonyms: acetylcholine receptor signalling pathway
Parent terms: is a postsynaptic signal transduction; part of cellular response to acetylcholine
Child terms with annotated genes: G protein-coupled acetylcholine receptor signaling pathway (9)
